decreased length of regenerating tail
Xenopus tropicalis, Xenbase phenotype annotations

Decreased length or shortening of the regenerating tail.

Identifier: XPO:0103575
Synonyms: short regenerating tail

Genes whose perturbation gives this phenotype (1):
- hif1a (hypoxia inducible factor 1 subunit alpha): morpholino injection PMID:35065905
